# MP:0003934 abnormal pancreas development

Organism: Mus musculus
Source: Enrichr library MGI Mammalian Phenotype 2017
Set type: genes associated with a phenotype

Genes (12):
Aldh1b1, Dll1, Fgfr2, Hhip, Mnx1, Nkx3-2, Onecut1, Pdx1, Ptf1a, Sel1l, Spen, Tle3
